# S-Adenosylmethionine

Organism: Homo sapiens
Source: Harmonizome dataset DrugBank Drug Targets
Set type: drug
Association: protein-drug associations by manual literature curation
Measurement: association by literature curation

Genes (8):
- AMD1 (adenosylmethionine decarboxylase 1)
- SRM (spermidine synthase)
- GNMT (glycine N-methyltransferase)
- COMT (catechol-O-methyltransferase)
- MAT2A (methionine adenosyltransferase 2A)
- MAT1A (methionine adenosyltransferase 1A)
- CBS (cystathionine beta-synthase)
- CYP2E1 (cytochrome P450 family 2 subfamily E member 1)

Link: http://www.drugbank.ca/drugs/DB00118
